Organism: Macaca mulatta
Source: Gene Ontology annotations
Aspect: biological process
Evidence codes: IEA electronic annotation; ISS sequence or structural similarity

Genes annotated directly (4):
- A0A5F7ZY49: involved in, IEA
- CRHR1 (corticotropin releasing hormone receptor 1): involved in, IEA; ISS
- UCN (urocortin): involved in, IEA
- UCN2 (urocortin 2): involved in, IEA

GO term: general adaptation syndrome
General adaptation syndrome is the set of changes in various organ systems of the body, especially the pituitary-endocrine system, in response to a wide range of strong external stimuli, both physiological and psychological. It is described as having three stages: alarm reaction, where the body detects the external stimulus; adaptation, where the body engages defensive countermeasures against the stressor; and exhaustion, where the body begins to run out of defenses.
Identifier: GO:0051866
Synonyms: general adaptation syndrome, physiological process; general adaptation syndrome, physiological response; physiological process during general adaptation syndrome; physiological response during general adaptation syndrome
Parent terms: is a multicellular organismal response to stress
Child terms with annotated genes: general adaptation syndrome, behavioral process (1)
